Organism: Homo sapiens
Source: GenCC gene-disease validity submissions

Genes (1):
- WARS1 (tryptophanyl-tRNA synthetase 1): strong (autosomal dominant, Labcorp Genetics (formerly Invitae)) PMID:28369220 PMID:31069783; moderate (autosomal dominant, Broad Center for Mendelian Genomics) PMID:28369220 PMID:31069783; moderate (autosomal dominant, PanelApp Australia) PMID:28369220 PMID:31069783

Disease: neuronopathy, distal hereditary motor, type 9
Identifier: MONDO:0060585
